Organism: Homo sapiens
Source: Harmonizome dataset DGIdb Drug Targets 2026
Set type: drug
Association: protein-drug associations by data aggregation and curation
Measurement: association by data aggregation

Genes (13):
PPP1CB, ALB, NOS3, TAS2R39, ALPG, ALPL, F2, RACGAP1, GAA, POLI, POLK, KDM4E, EHMT2

Set: EPICATECHIN
Link: https://dgidb.org/results?searchType=drug&searchTerms=EPICATECHIN
